Organism: Drosophila melanogaster
Source: Alliance of Genome Resources curated wild-type expression

Genes expressed here (1):
- fru (fruitless): (adult stage, in situ reporter) PMID:20832311; (adult stage, in situ reporter) PMID:18786359; 1 more

Structure: adult fruitless Lo neuron
Adult fruitless neuron with its soma just posterior to the lobula plate (Yu et al., 2010). It has its dendrites in the lobula plate and axonal arborization in the lateral posterior brain (Yu et al., 2010). There are approximately 30 of these cells per hemisphere (Kimura et al., 2008).
Identifier: FBbt:00110475
Synonyms: adult fru-Lo neuron; adult fruitless LP1 neuron; fru-Lo
Parent terms: is a adult optic lobe neuron; is a fruitless expressing neuron; is a visual system neuron
